Organism: Homo sapiens
Source: Human Phenotype Ontology gene annotations

Genes with this phenotype in their diseases (3):
- GLB1 (galactosidase beta 1): GM1 gangliosidosis type 1 (ORPHA:79255, occasional)
- GNPTAB (N-acetylglucosamine-1-phosphate transferase subunits alpha and beta): mucolipidosis type II (OMIM:252500)
- NF1 (neurofibromin 1): 17q11 microdeletion syndrome (ORPHA:97685, frequent)

Phenotype: Beaking of vertebral bodies T12-L3
Identifier: HP:0004562
Parent terms: is a Beaking of vertebral bodies
